# response to progesterone

Organism: Homo sapiens
Source: Gene Ontology annotations
Aspect: biological process
Evidence codes: IBA biological aspect of ancestor; IDA direct assay; IEA electronic annotation; TAS traceable author statement

Any process that results in a change in state or activity of a cell or an organism (in terms of movement, secretion, enzyme production, gene expression, etc.) as a result of a progesterone stimulus.

Genes annotated directly (11):
- UBE3A (ubiquitin protein ligase E3A): involved in, IDA PMID:16772533
- WBP2 (WW domain binding protein 2): involved in, IDA PMID:16772533
- YAP1 (Yes1 associated transcriptional regulator): involved in, IDA PMID:16772533
- TGFB1 (transforming growth factor beta 1): involved in, IDA PMID:18039789; IEA
- CAV1 (caveolin 1): acts upstream of or within, IDA PMID:12388746
- CSN1S1 (casein alpha s1): involved in, IBA
- TGFB3 (transforming growth factor beta 3): involved in, IDA PMID:18039789; IEA
- NR1H3 (nuclear receptor subfamily 1 group H member 3): involved in, IDA PMID:16141411
- TGFB2 (transforming growth factor beta 2): involved in, IDA PMID:18039789; IEA
- ABHD2 (abhydrolase domain containing 2, acylglycerol lipase): involved in, IDA PMID:26989199
- THBS1 (thrombospondin 1): involved in, TAS PMID:9304800

Genes annotated directly: involved in, IEA (15):
TACR1, NCOA1, CD38, NKX2-2, TXNIP, GPI, SREBF1, TSPO, DSG1, PTGER2, GABRB1, FOS, CLDN4, OXT, FOSB

Further genes annotated to more specific terms (5):
- ACOD1 (aconitate decarboxylase 1)
- SOX10 (SRY-box transcription factor 10)
- SRC (SRC proto-oncogene, non-receptor tyrosine kinase)
- TRERF1 (transcriptional regulating factor 1)
- VPS54 (VPS54 subunit of GARP complex)

Identifier: GO:0032570
Synonyms: response to progesterone stimulus
Parent terms: is a response to steroid hormone; is a response to ketone
Child terms with annotated genes: cellular response to progesterone stimulus (5)
